# isoleucine degradation II

Organism: Saccharomyces cerevisiae
Source: YeastCyc, ConsensusPathDB

Genes (13):
ADH1, BAT2, PDC6, THI3, ARO10, ADH3, PDC5, PDC1, ADH4, BAT1, SFA1, ADH2, ADH5
